Organism: Homo sapiens
Source: DisGeNET, all sources
Class: Finding

Score 0.1 to 0.3 (26):
- ARSA (arylsulfatase A)
- ADGRB2 (adhesion G protein-coupled receptor B2)
- CD59 (CD59 molecule (CD59 blood group))
- TYMP (thymidine phosphorylase)
- EGR2 (early growth response 2)
- GALC (galactosylceramidase)
- GFAP (glial fibrillary acidic protein)
- HLA-DRB1 (major histocompatibility complex, class II, DR beta 1)
- MPZ (myelin protein zero)
- PEX7 (peroxisomal biogenesis factor 7)
- PHYH (phytanoyl-CoA 2-hydroxylase)
- PMP22 (peripheral myelin protein 22)
- POLG (DNA polymerase gamma, catalytic subunit)
- PRF1 (perforin 1)
- PRNP (prion protein (Kanno blood group))
- PSAP (prosaposin)
- RANBP2 (RAN binding protein 2)
- TTR (transthyretin)
- SLC12A6 (solute carrier family 12 member 6)
- TXN2 (thioredoxin 2)
- RRM2B (ribonucleotide reductase regulatory TP53 inducible subunit M2B)
- ABHD5 (abhydrolase domain containing 5, lysophosphatidic acid acyltransferase)
- BTNL2 (butyrophilin like 2)
- PRX (periaxin)
- SUMF1 (sulfatase modifying factor 1)
- OCLN (occludin)

Disease: Increased CSF protein
UMLS: C1806780
